# gap junction hemi-channel activity

Organism: Xenopus tropicalis
Source: Gene Ontology annotations
Aspect: molecular function
Evidence codes: IEA electronic annotation

A wide pore channel activity that enables the transport of a solute across a membrane via a gap junction hemi-channel. Two gap junction hemi-channels coupled together form a complete gap junction.

Genes annotated directly (1):
- gja3 (gap junction protein alpha 3): enables, IEA

Identifier: GO:0055077
Synonyms: connexon channel activity
Parent terms: is a wide pore channel activity; part of gap junction channel activity
